GO term: ATP-dependent DNA damage sensor activity
Species: Xenopus tropicalis
Database: Gene Ontology annotations
Description: A molecule that recognises toxic DNA structures, and initiates a signaling response, driven by ATP hydrolysis.
Identifier: GO:0140664
Synonyms: ATP-dependent DNA damage sensing activity
Parent terms: is a ATP-dependent activity, acting on DNA; is a DNA damage sensor activity
Aspect: molecular function
Evidence codes: IEA electronic annotation

Genes annotated directly: enables, IEA (15):
- msh6 (mutS homolog 6)
- msh2 (mutS homolog 2)
- xrcc2 (DNA repair protein XRCC2-like)
- rad51c (RAD51 paralog C)
- rad51 (RAD51 recombinase)
- mlh1 (mutL homolog 1)
- xrcc3 (X-ray repair complementing defective repair in Chinese hamster cells 3)
- msh3 (mutS homolog 3)
- pms2 (PMS1 homolog 2, mismatch repair system component)
- dmc1 (DNA meiotic recombinase 1)
- msh5 (mutS homolog 5)
- mlh3 (mutL homolog 3)
- msh4 (mutS homolog 4)
- rad51d (RAD51 paralog D)
- pms1 (PMS1 homolog 1, mismatch repair system component)
